Organism: Homo sapiens
Source: Enrichr library Rare Diseases AutoRIF Gene Lists
Set type: genes associated with a disease
Resource: https://amp.pharm.mssm.edu/geneshot/

Genes (39):
AFP AIDA ALB BRAF CFP CIT CKAP4 CPD DMP1 ENPP1 ERBB2 FGF23 FGFR2 FGFR3 GNAS HEYL HRAS IGF1 ITCH KRAS KRT1 KRT10 KRT20 LAT MAL
MEPE MKI67 NES NRAS NSDHL PHEX PHLDA1 PIK3CA POLE PTH RAN SCAP SRI TES

Gene set: Linear nevus sebaceous syndrome
